Brunner syndrome
Danio rerio, Alliance of Genome Resources disease annotations

An amino acid metabolic disorder characterized by recessive X-linked inheritance, impaired monoamine metabolism, impulsive aggressiveness and mild mental retardation that has material basis in mutation in the MAOA gene on chromosome Xp11.

Identifier: DOID:0060693
Synonyms: BRNRS; MAOA-RELATED CONDITION; monoamine oxidase A deficiency
Parent terms: is a X-linked recessive disease; is a intellectual disability; is a impulse control disorder; is a syndrome; is a amino acid metabolic disorder
Evidence codes: IEA electronic annotation

Associated genes (1):
- maoa (monoamine oxidase a): implicated via orthology, IEA based on MAOA (Hsa), Maoa (Mmu)
